Organism: Homo sapiens
Source: GenCC gene-disease validity submissions

Genes (1):
- FGFR2 (fibroblast growth factor receptor 2): supportive (autosomal dominant, Orphanet) PMID:20301628

Disease: Pfeiffer syndrome type 2
Identifier: MONDO:0019660
